# Acrocallosal syndrome ORPHA:36

Organism: Homo sapiens
Source: Enrichr library Orphanet Augmented 2021
Set type: genes associated with a disease
Resource: http://www.orphadata.org/

Genes (103):
RBFOX2, MTSS2, OBSL1, MAST2, MEGF8, MAP4, NFATC4, GPR161, COL6A1, FRMD6, GPX8, FGD1, CASKIN2, BCAR1, ENAH, CSNK1E, FKBP10, FJX1, PACSIN3, TEAD4, WFS1, TEAD2, GPR176, COL5A1, CDR2L,
P3H3, ARHGEF17, SH3PXD2B, RAI14, ADGRB2, GLI2, FSTL1, NLGN2, FZD7, PCGF2, AMOTL1, CNOT12, ZNF618, FLNC, FASN, CD276, GLI3, AMOTL2, TBC1D16, NRSN2, RHBDF1, SMO, GPSM1, GLIS2, NES,
WIZ, CCN1, CDH24, MEX3D, LLGL1, PLXNA1, AGRN, SLIT2, SIX5, SUFU, PTMS, TEAD3, SELENON, YAP1, KIF7, MFAP2, KIRREL1, PXDN, EFNB3, DAG1, FBXL7, PTPN21, DAB2IP, PTPRU, ANTXR1,
SERPINH1, DBN1, B4GALT2, LAMC1, DLG5, ARHGEF25, LRP4, COL5A2, FZD8, COL4A2, ANKRD13B, ADAMTS7, SRPX, TEAD1, ATN1, LAMB2, PCDHGC3, ADAMTS15, ABL1, SCARA3, TENM3, SYDE1, FAM171A2, NT5DC2, GPC1,
MEX3A, CHST3, SCARF2
